GO term: regulation of lipid storage
Species: Macaca mulatta
Database: Gene Ontology annotations
Description: Any process that modulates the rate, frequency or extent of lipid storage. Lipid storage is the accumulation and maintenance in cells or tissues of lipids, compounds soluble in organic solvents but insoluble or sparingly soluble in aqueous solvents. Lipid reserves can be accumulated during early developmental stages for mobilization and utilization at later stages of development.
Identifier: GO:0010883
Parent terms: is a regulation of cellular process
Regulates: regulates lipid storage
Child terms with annotated genes: positive regulation of lipid storage (17); regulation of cholesterol storage (14); negative regulation of lipid storage (12); regulation of triglyceride storage (4)
Aspect: biological process
Evidence codes: IBA biological aspect of ancestor; IEA electronic annotation

Genes annotated directly (5):
- ALKBH7 (alkB homolog 7): involved in, IEA
- FTO (FTO alpha-ketoglutarate dependent dioxygenase): involved in, IBA; IEA
- NR1H2 (nuclear receptor subfamily 1 group H member 2): involved in, IBA
- NR1H3 (nuclear receptor subfamily 1 group H member 3): involved in, IBA
- SIRT1 (sirtuin 1): involved in, IEA

Further genes annotated to more specific terms (27):
- C3 (complement C3)
- TTC39B (tetratricopeptide repeat domain 39B)
- F6ZRF7
- SCARB1 (scavenger receptor class B member 1)
- MSR1 (macrophage scavenger receptor 1)
- PLIN3 (perilipin 3)
- LOC712661 (perilipin-2)
- PPARG (peroxisome proliferator activated receptor gamma)
- ZC3H12A (zinc finger CCCH-type containing 12A)
- HILPDA (hypoxia inducible lipid droplet associated)
- LOC699486 (liver carboxylesterase 1)
- PLIN5 (perilipin 5)
- LOC717517 (group 10 secretory phospholipase A2)
- EHD1 (EH domain containing 1)
- PPARA (peroxisome proliferator activated receptor alpha)
- APOB (apolipoprotein B)
- ABCG1 (ATP binding cassette subfamily G member 1)
- ITGB3 (integrin subunit beta 3)
- TAOK3 (TAO kinase 3)
- SREBF2 (sterol regulatory element binding transcription factor 2)
- CRP (C-reactive protein)
- CD36 (CD36 molecule)
- ITGAV (integrin subunit alpha V)
- IKBKE (inhibitor of nuclear factor kappa B kinase subunit epsilon)
- TREM2 (triggering receptor expressed on myeloid cells 2)
- ACACB (acetyl-CoA carboxylase beta)
- LPL (lipoprotein lipase)
